Organism: Mus musculus
Source: Alliance of Genome Resources disease annotations
Evidence codes: IEA electronic annotation

Associated genes (1):
- Supt16 (SPT16, facilitates chromatin remodeling subunit): implicated via orthology, IEA based on SUPT16H (Hsa), dre4 (Dme)

Disease: neurodevelopmental disorder with dysmorphic facies and thin corpus callosum
An autosomal dominant intellectual developmental disorder characterized by global developmental delay, impaired intellectual development with poor or absent speech and language, dysmorphic facial features, and corpus callosum abnormalities that has material basis in heterozygous mutation in the SUPT16H gene on chromosome 14q11.2.
Identifier: DOID:0070469
Synonyms: NEDDFAC; SUPT16H-RELATED CONDITION
Parent terms: is a autosomal dominant intellectual developmental disorder; is a Facies; is a Agenesis of Corpus Callosum
